Organism: Mus musculus
Source: Alliance of Genome Resources curated wild-type expression
Aspect: anatomical structure

Genes expressed here (10):
- Aldh1a1 (aldehyde dehydrogenase family 1, subfamily A1): (TS14, immunohistochemistry) PMID:10490294
- Arhgef25 (Rho guanine nucleotide exchange factor 25): (TS14, immunohistochemistry) PMID:21663592
- Cyp26a1 (cytochrome P450, family 26, subfamily a, polypeptide 1): (TS14, RNA in situ) PMID:10490294
- Hoxc9 (homeobox C9): (TS14, RNA in situ) PMID:9716520
- Lhx2 (LIM homeobox protein 2): (TS14, RNA in situ) PMID:19146846
- Mitf (melanogenesis associated transcription factor): (TS14, RNA in situ) PMID:9825864
- Rax (retina and anterior neural fold homeobox): (TS14, immunohistochemistry) PMID:27151576; (TS14, RNA in situ) PMID:19146846
- Six3 (sine oculis-related homeobox 3): (TS14, RNA in situ) PMID:19146846
- Six6 (sine oculis-related homeobox 6): (TS14, RNA in situ) PMID:19146846
- Sox3 (SRY (sex determining region Y)-box 3): (TS14, RNA in situ) PMID:8625802

Structure: optic vesicle neural ectoderm
Identifier: EMAPA:16541
Parent terms: is a eye neural ectoderm; part of optic vesicle
